# RAP2.12 (AT1G53910) (part 1 of 2)

Organism: Arabidopsis thaliana
Source: AGRIS AtRegNet

DAP-seq targets, PMID 27203113 (5392):
3BETAHSD/D1, 4CL1, 4CL2, 4CL3, 4CL5, 4CL8, 5PTase12, 5PTase14, A/N-InvF, AAE18, AAE5, AAK6, AAP2, AAP3, AAP6, AAP7, AAP8, AAT, ABA1, ABAP1, ABCA1, ABCA2, ABCA4, ABCA8, ABCB11,
ABCB15, ABCB17, ABCB2, ABCB20, ABCB21, ABCB28, ABCB29, ABCB3, ABCB6, ABCB9, ABCC12, ABCC14, ABCC4, ABCC6, ABCC8, ABCD1, ABCD2, ABCF1, ABCG12, ABCG16, ABCG18, ABCG19, ABCG22, ABCG25, ABCG26,
ABCG31, ABCG32, ABCG33, ABCG4, ABCG42, ABCG8, ABCI21, ABCI7, ABF1, ABI2, ABI4, ABI5, ABIL4, ABO5, ABR1, ABS2, ACA10, ACA11, ACBP2, ACC1, ACD1, ACD11, ACDO1, ACI1, ACP4,
ACR8, ACS6, ACS8, ACS9, ACX2, ADA2B, ADC1, ADC2, ADF5, ADK1, ADNT1, ADS1, ADSS, ADT2, ADT4, ADT5, ADT6, AE7, AFH14, AFP1, AFR, AGC1.7, AGD6, AGF2, AGK2,
AGL23, AGL39, AGL62, AGL71, AGL80, AGL93, AGO1, AGO2, AGO3, AGO4, AGP1, AGP10, AGP11, AGP16, AGP21, AGP23, AGP31, AGP4, AGP6, AGP7, AGP9, AGT2, AGT3, AHG2, AHL1,
AHL19, AHL20, AHL22, AHP4, AIF1, AIG2L, AIL5, AIL6, AIL7, AILP1, AIP2, AIR12, AIRP1, AK-HSDH II, AK-LYS1, AK3, AKINBETA1, AKN2, ALA1, AlaAT1, ALATS, ALB4, ALDH3H1, ALE1, ALF5,
ALIS1, ALKBH2, ALMT9, ALN, ALPHA-VPE, ALS3, AMK2, AMP1, AMT1;1, AMT1;3, AMT1;4, AMT2, AN, AN3, ANAC026, ANAC087, ANK1, ANNAT1, ANT, ANT1, AO, AOC4, AOR, AOX1A, APC2,
APC6, APC8, APE1, APG1, APK2A, APL, APRL5, APRR2, APS1, APS3, APS4, APY1, APY2, AR401, AR781, ARA12, ARABIDILLO-1, ARABIDILLO-2, ARC5, ARC6, ARF10, ARF16, ARF21, ARF6, ARGAH2,
ARGOS, ARI5, ARI6, ARI8, ARIA, ARK3, ARL1, ARL2, ARO2, ARO4, ARP, ARP6, ARPC3, ARR3, ARR4, AS2, ASA1, ASA2, ASB1, ASG1, ASG3, ASG8, ASHR2, ASIL2, ASL15,
AT-HSFA5, AT-HSFB2B, AT-IE, At17.1, AT1G01100, AT1G01130, AT1G01180, AT1G01230, AT1G01250, AT1G01300, AT1G01310, AT1G01453, AT1G01490, AT1G01540, AT1G01640, AT1G01770, AT1G01810, AT1G01910, AT1G01930, AT1G01970, AT1G01980, AT1G01990, AT1G02060, AT1G02110, AT1G02330,
AT1G02360, AT1G02370, AT1G02391, AT1G02460, AT1G02550, AT1G02650, AT1G02660, AT1G02681, AT1G02700, AT1G02710, AT1G02810, AT1G02890, AT1G02960, AT1G03022, AT1G03050, AT1G03140, AT1G03220, AT1G03260, AT1G03280, AT1G03320, AT1G03440, AT1G03560, AT1G03580, AT1G03687, AT1G03730,
AT1G03740, AT1G03890, AT1G03940, AT1G04000, AT1G04320, AT1G04330, AT1G04360, AT1G04420, AT1G04445, AT1G04560, AT1G04770, AT1G04778, AT1G04800, AT1G04930, AT1G05020, AT1G05070, AT1G05135, AT1G05150, AT1G05270, AT1G05291, AT1G05380, AT1G05450, AT1G05577, AT1G05770, AT1G05790,
AT1G05930, AT1G06002, AT1G06030, AT1G06070, AT1G06090, AT1G06330, AT1G06340, AT1G06760, AT1G06840, AT1G06880, AT1G06900, AT1G07135, AT1G07280, AT1G07473, AT1G07560, AT1G07710, AT1G07728, AT1G07740, AT1G07830, AT1G08210, AT1G08280, AT1G08315, AT1G08390, AT1G08735, AT1G09010,
AT1G09176, AT1G09190, AT1G09250, AT1G09320, AT1G09390, AT1G09520, AT1G09645, AT1G09690, AT1G09750, AT1G10000, AT1G10020, AT1G10160, AT1G10300, AT1G10310, AT1G10320, AT1G10350, AT1G10390, AT1G10640, AT1G10652, AT1G10770, AT1G10810, AT1G10850, AT1G10880, AT1G10890, AT1G10990,
AT1G11040, AT1G11050, AT1G11060, AT1G11210, AT1G11220, AT1G11230, AT1G11360, AT1G11380, AT1G11540, AT1G11670, AT1G11700, AT1G11730, AT1G11770, AT1G11850, AT1G11930, AT1G11940, AT1G12020, AT1G12030, AT1G12120, AT1G12230, AT1G12250, AT1G12320, AT1G12330, AT1G12380, AT1G12440,
AT1G12500, AT1G12570, AT1G12630, AT1G12800, AT1G12810, AT1G12990, AT1G13370, AT1G13380, AT1G13390, AT1G13609, AT1G13610, AT1G13670, AT1G13820, AT1G13990, AT1G14060, AT1G14200, AT1G14230, AT1G14270, AT1G14330, AT1G14345, AT1G14450, AT1G14470, AT1G14490, AT1G14686, AT1G14710,
AT1G14730, AT1G14780, AT1G14810, AT1G14890, AT1G14910, AT1G15090, AT1G15125, AT1G15140, AT1G15165, AT1G15230, AT1G15250, AT1G15385, AT1G15400, AT1G15530, AT1G15710, AT1G15800, AT1G15825, AT1G15830, AT1G15840, AT1G15900, AT1G15930, AT1G16310, AT1G16445, AT1G16500, AT1G16510,
AT1G16550, AT1G16650, AT1G16770, AT1G16850, AT1G16870, AT1G17030, AT1G17160, AT1G17310, AT1G17345, AT1G17430, AT1G17620, AT1G17640, AT1G17665, AT1G17680, AT1G17960, AT1G18030, AT1G18090, AT1G18170, AT1G18265, AT1G18280, AT1G18420, AT1G18540, AT1G18680, AT1G18940, AT1G19000,
AT1G19020, AT1G19110, AT1G19140, AT1G19170, AT1G19210, AT1G19230, AT1G19240, AT1G19320, AT1G19380, AT1G19490, AT1G19560, AT1G19620, AT1G19650, AT1G19740, AT1G19810, AT1G19840, AT1G19960, AT1G20030, AT1G20070, AT1G20110, AT1G20290, AT1G20310, AT1G20405, AT1G20490, AT1G20550,
AT1G20580, AT1G20740, AT1G20925, AT1G20940, AT1G20990, AT1G21010, AT1G21065, AT1G21140, AT1G21220, AT1G21327, AT1G21350, AT1G21380, AT1G21440, AT1G21520, AT1G21580, AT1G21590, AT1G21610, AT1G21670, AT1G21680, AT1G21695, AT1G21730, AT1G21770, AT1G21960, AT1G21990, AT1G22030,
AT1G22120, AT1G22160, AT1G22180, AT1G22190, AT1G22230, AT1G22350, AT1G22460, AT1G22470, AT1G22540, AT1G22550, AT1G22600, AT1G22610, AT1G22680, AT1G22790, AT1G22882, AT1G23000, AT1G23037, AT1G23040, AT1G23050, AT1G23070, AT1G23170, AT1G23205, AT1G23220, AT1G23300, AT1G23390,
AT1G23580, AT1G23590, AT1G23710, AT1G23790, AT1G24040, AT1G24310, AT1G24350, AT1G24360, AT1G24480, AT1G24530, AT1G24580, AT1G24733, AT1G25300, AT1G25370, AT1G25400, AT1G25472, AT1G25510, AT1G25550, AT1G25682, AT1G26090, AT1G26200, AT1G26290, AT1G26450, AT1G26796, AT1G26940,
AT1G27040, AT1G27050, AT1G27060, AT1G27090, AT1G27210, AT1G27285, AT1G27590, AT1G27670, AT1G27710, AT1G27880, AT1G27930, AT1G28140, AT1G28281, AT1G28390, AT1G28395, AT1G28530, AT1G28600, AT1G28630, AT1G28650, AT1G28695, AT1G28760, AT1G29030, AT1G29090, AT1G29195, AT1G29270,
AT1G29320, AT1G29520, AT1G29530, AT1G29640, AT1G29660, AT1G29670, AT1G29760, AT1G29790, AT1G29951, AT1G29952, AT1G30130, AT1G30280, AT1G30690, AT1G30720, AT1G30730, AT1G30740, AT1G30780, AT1G30795, AT1G30800, AT1G30820, AT1G30845, AT1G30880, AT1G30920, AT1G30921, AT1G30930,
AT1G30960, AT1G31090, AT1G31100, AT1G31310, AT1G31450, AT1G31660, AT1G31690, AT1G31710, AT1G31780, AT1G31835, AT1G31840, AT1G31950, AT1G32090, AT1G32172, AT1G32190, AT1G32250, AT1G32260, AT1G32360, AT1G32420, AT1G32530, AT1G32570, AT1G32650, AT1G32690, AT1G32740, AT1G32760,
AT1G32860, AT1G32920, AT1G32980, AT1G33090, AT1G33100, AT1G33110, AT1G33120, AT1G33250, AT1G33290, AT1G33360, AT1G33430, AT1G33450, AT1G33475, AT1G33860, AT1G34150, AT1G34200, AT1G34315, AT1G34545, AT1G34570, AT1G34580, AT1G34590, AT1G34630, AT1G34640, AT1G35300, AT1G35430,
AT1G35560, AT1G35570, AT1G35612, AT1G35780, AT1G36070, AT1G36980, AT1G37000, AT1G37040, AT1G37933, AT1G40105, AT1G42430, AT1G42480, AT1G42500, AT1G42980, AT1G43245, AT1G43320, AT1G43900, AT1G43940, AT1G44125, AT1G44191, AT1G44224, AT1G44890, AT1G44960, AT1G45100, AT1G45110,
AT1G45150, AT1G45170, AT1G45211, AT1G45231, AT1G46552, AT1G47271, AT1G47310, AT1G47470, AT1G47530, AT1G47540, AT1G47830, AT1G47860, AT1G47900, AT1G48095, AT1G48200, AT1G48280, AT1G48570, AT1G48610, AT1G48650, AT1G48750, AT1G48860, AT1G48870, AT1G48960, AT1G49170, AT1G49200,
AT1G49330, AT1G49450, AT1G49580, AT1G49640, AT1G49750, AT1G49840, AT1G49870, AT1G49900, AT1G49980, AT1G50040, AT1G50130, AT1G50270, AT1G50450, AT1G50603, AT1G51160, AT1G51310, AT1G51350, AT1G51370, AT1G51405, AT1G51540, AT1G51550, AT1G51560, AT1G51580, AT1G51840, AT1G52087,
AT1G52140, AT1G52200, AT1G52211, AT1G52320, AT1G52550, AT1G52700, AT1G52750, AT1G52855, AT1G53080, AT1G53163, AT1G53180, AT1G53330, AT1G53370, AT1G53610, AT1G53620, AT1G53633, AT1G53635, AT1G53640, AT1G53645, AT1G53760, AT1G53770, AT1G53785, AT1G54050, AT1G54120, AT1G54200,
AT1G54215, AT1G54660, AT1G54820, AT1G54950, AT1G55000, AT1G55030, AT1G55090, AT1G55205, AT1G55240, AT1G55760, AT1G55840, AT1G55890, AT1G55930, AT1G55950, AT1G56060, AT1G56100, AT1G56120, AT1G56140, AT1G56145, AT1G56190, AT1G56210, AT1G56500, AT1G56520, AT1G56612, AT1G57720,
AT1G57770, AT1G57790, AT1G57810, AT1G57850, AT1G58040, AT1G58055, AT1G58220, AT1G59710, AT1G59740, AT1G59850, AT1G59880, AT1G59910, AT1G59960, AT1G60180, AT1G60200, AT1G60290, AT1G60380, AT1G60590, AT1G61255, AT1G61260, AT1G61270, AT1G61540, AT1G61542, AT1G61730, AT1G61890,
AT1G61920, AT1G61930, AT1G62050, AT1G62160, AT1G62170, AT1G62181, AT1G62240, AT1G62290, AT1G62301, AT1G62422, AT1G62510, AT1G62790, AT1G62840, AT1G62850, AT1G62870, AT1G62970, AT1G62981, AT1G63040, AT1G63110, AT1G63350, AT1G63470, AT1G63480, AT1G63550, AT1G63560, AT1G63570,
AT1G63810, AT1G63820, AT1G63830, AT1G63850, AT1G63855, AT1G63980, AT1G64107, AT1G64180, AT1G64260, AT1G64380, AT1G64385, AT1G64430, AT1G64450, AT1G64500, AT1G64530, AT1G64560, AT1G64590, AT1G64618, AT1G64800, AT1G65030, AT1G65032, AT1G65070, AT1G65120, AT1G65200, AT1G65230,
AT1G65240, AT1G65510, AT1G65710, AT1G65760, AT1G65875, AT1G65950, AT1G66130, AT1G66480, AT1G66610, AT1G66620, AT1G66820, AT1G66890, AT1G66920, AT1G67000, AT1G67035, AT1G67050, AT1G67328, AT1G67340, AT1G67420, AT1G67460, AT1G67480, AT1G67570, AT1G67580, AT1G67590, AT1G67700,
AT1G67720, AT1G67792, AT1G67860, AT1G67865, AT1G67890, AT1G67910, AT1G68110, AT1G68200, AT1G68238, AT1G68250, AT1G68360, AT1G68440, AT1G68500, AT1G68568, AT1G68580, AT1G68710, AT1G69030, AT1G69070, AT1G69150, AT1G69350, AT1G69420, AT1G69480, AT1G69587, AT1G69590, AT1G69900,
AT1G69910, AT1G70000, AT1G70080, AT1G70120, AT1G70220, AT1G70380, AT1G70400, AT1G70450, AT1G70470, AT1G70570, AT1G70581, AT1G70620, AT1G70750, AT1G71090, AT1G71140, AT1G71170, AT1G71180, AT1G71280, AT1G71370, AT1G71530, AT1G71690, AT1G71710, AT1G71730, AT1G71850, AT1G71980,
AT1G72010, AT1G72030, AT1G72120, AT1G72125, AT1G72170, AT1G72210, AT1G72220, AT1G72270, AT1G72290, AT1G72340, AT1G72350, AT1G72500, AT1G72530, AT1G72790, AT1G72800, AT1G72810, AT1G72820, AT1G72855, AT1G72900, AT1G73020, AT1G73110, AT1G73320, AT1G73430, AT1G73480, AT1G73550,
AT1G73710, AT1G73750, AT1G73810, AT1G73875, AT1G73885, AT1G73930, AT1G73950, AT1G74060, AT1G74150, AT1G74330, AT1G74410, AT1G74780, AT1G74940, AT1G75000, AT1G75050, AT1G75200, AT1G75230, AT1G75335, AT1G75360, AT1G75530, AT1G75550, AT1G75590, AT1G75610, AT1G75640, AT1G75710,
AT1G75760, AT1G75770, AT1G75810, AT1G75890, AT1G75900, AT1G75960, AT1G76250, AT1G76270, AT1G76380, AT1G76580, AT1G76600, AT1G76720, AT1G76830, AT1G76880, AT1G76920, AT1G76965, AT1G77122, AT1G77200, AT1G77280, AT1G77310, AT1G77370, AT1G77460, AT1G77550, AT1G77730, AT1G77750,
AT1G77790, AT1G77855, AT1G77885, AT1G78020, AT1G78110, AT1G78210, AT1G78230, AT1G78265, AT1G78310, AT1G78400, AT1G78410, AT1G78620, AT1G78640, AT1G78810, AT1G78820, AT1G78830, AT1G78910, AT1G78995, AT1G79020, AT1G79070, AT1G79210, AT1G79245, AT1G79260, AT1G79420, AT1G79520,
AT1G79540, AT1G79620, AT1G79630, AT1G79870, AT1G79915, AT1G80030, AT1G80130, AT1G80140, AT1G80325, AT1G80450, AT1G80470, AT1G80520, AT1G80540, AT1G80580, AT1G80610, AT1G80750, AT1G80850, AT1G80950, AT2G01023, AT2G01080, AT2G01100, AT2G01210, AT2G01220, AT2G01240, AT2G01275,
AT2G01410, AT2G01480, AT2G01610, AT2G01810, AT2G01913, AT2G02061, AT2G02148, AT2G02370, AT2G02410, AT2G02570, AT2G02590, AT2G02970, AT2G03010, AT2G03180, AT2G03240, AT2G03250, AT2G03550, AT2G03565, AT2G03955, AT2G04042, AT2G04090, AT2G04190, AT2G04235, AT2G04378, AT2G04790,
AT2G05000, AT2G05040, AT2G05550, AT2G05580, AT2G05647, AT2G05715, AT2G05750, AT2G05760, AT2G05790, AT2G05812, AT2G06000, AT2G06025, AT2G06040, AT2G06715, AT2G06822, AT2G06845, AT2G07020, AT2G07180, AT2G07213, AT2G07716, AT2G07811, AT2G08986, AT2G10260, AT2G10608, AT2G11350,
AT2G11370, AT2G11890, AT2G11910, AT2G12462, AT2G12646, AT2G12680, AT2G12870, AT2G13200, AT2G13422, AT2G13440, AT2G13550, AT2G13590, AT2G13750, AT2G14060, AT2G14220, AT2G14550, AT2G14570, AT2G14692, AT2G14760, AT2G14840, AT2G14850, AT2G15300, AT2G15420, AT2G15440, AT2G15580,
AT2G15610, AT2G15630, AT2G15760, AT2G15880, AT2G16050, AT2G16190, AT2G16200, AT2G16230, AT2G16270, AT2G16510, AT2G16670, AT2G16710, AT2G17033, AT2G17110, AT2G17350, AT2G17540, AT2G17580, AT2G17630, AT2G17650, AT2G17670, AT2G17710, AT2G17850, AT2G17860, AT2G18150, AT2G18210,
AT2G18245, AT2G18340, AT2G18370, AT2G18400, AT2G18480, AT2G18580, AT2G18620, AT2G18750, AT2G18820, AT2G18900, AT2G19060, AT2G19120, AT2G19180, AT2G19410, AT2G19572, AT2G19610, AT2G19660, AT2G19880, AT2G20050, AT2G20100, AT2G20110, AT2G20230, AT2G20330, AT2G20350, AT2G20390,
AT2G20560, AT2G20620, AT2G20760, AT2G20920, AT2G20950, AT2G21190, AT2G21195, AT2G21230, AT2G21237, AT2G21290, AT2G21380, AT2G21385, AT2G21780, AT2G21930, AT2G22070, AT2G22270, AT2G22335, AT2G22370, AT2G22530, AT2G22590, AT2G22600, AT2G22660, AT2G22690, AT2G22790, AT2G22900,
AT2G23060, AT2G23070, AT2G23100, AT2G23120, AT2G23390, AT2G23540, AT2G23672, AT2G23680, AT2G23690, AT2G23820, AT2G24020, AT2G24320, AT2G24330, AT2G24340, AT2G24395, AT2G24420, AT2G24545, AT2G24550, AT2G24580, AT2G24615, AT2G24860, AT2G24945, AT2G25130, AT2G25210, AT2G25312,
AT2G25450, AT2G25560, AT2G25570, AT2G25605, AT2G25625, AT2G25760, AT2G25790, AT2G25800, AT2G26135, AT2G26160, AT2G26270, AT2G26450, AT2G27080, AT2G27130, AT2G27180, AT2G27260, AT2G27290, AT2G27310, AT2G27430, AT2G27580, AT2G27680, AT2G27720, AT2G27830, AT2G28200, AT2G28280,
AT2G28390, AT2G28450, AT2G28570, AT2G28600, AT2G28690, AT2G28780, AT2G28790, AT2G28810, AT2G28920, AT2G29020, AT2G29210, AT2G29670, AT2G29679, AT2G29810, AT2G29970, AT2G30220, AT2G30300, AT2G30310, AT2G30320, AT2G30530, AT2G30550, AT2G30560, AT2G30600, AT2G30620, AT2G30710,
AT2G30780, AT2G30960, AT2G31018, AT2G31240, AT2G31410, AT2G31585, AT2G31920, AT2G31945, AT2G31990, AT2G32150, AT2G32170, AT2G32190, AT2G32350, AT2G32380, AT2G32415, AT2G32600, AT2G32630, AT2G33000, AT2G33006, AT2G33090, AT2G33140, AT2G33160, AT2G33180, AT2G33250, AT2G33320,
AT2G33410, AT2G33550, AT2G33630, AT2G33680, AT2G33710, AT2G33793, AT2G33830, AT2G33840, AT2G33845, AT2G33847, AT2G34315, AT2G34340, AT2G34350, AT2G34355, AT2G34360, AT2G34510, AT2G34540, AT2G34585, AT2G34590, AT2G34610, AT2G34655, AT2G34740, AT2G34810, AT2G34820, AT2G34970,
AT2G35040, AT2G35075, AT2G35390, AT2G35430, AT2G35450, AT2G35470, AT2G35540, AT2G35570, AT2G35580, AT2G35637, AT2G35640, AT2G35900, AT2G35920, AT2G35945, AT2G36030, AT2G36040, AT2G36130, AT2G36220, AT2G36260, AT2G36320, AT2G36410, AT2G36470, AT2G36480, AT2G36580, AT2G36670,
AT2G36680, AT2G36690, AT2G36700, AT2G36770, AT2G36950, AT2G37000, AT2G37035, AT2G37110, AT2G37140, AT2G37220, AT2G37230, AT2G37370, AT2G37400, AT2G37440, AT2G37530, AT2G37600, AT2G37660, AT2G37830, AT2G37870, AT2G37950, AT2G37980, AT2G37990, AT2G38010, AT2G38070, AT2G38090,
AT2G38100, AT2G38260, AT2G38330, AT2G38510, AT2G38520, AT2G38610, AT2G39020, AT2G39300, AT2G39360, AT2G39410, AT2G39630, AT2G39640, AT2G39870, AT2G39980, AT2G40020, AT2G40120, AT2G40130, AT2G40240, AT2G40400, AT2G40420, AT2G40450, AT2G40640, AT2G40660, AT2G40760, AT2G40765,
AT2G40920, AT2G40960, AT2G41130, AT2G41178, AT2G41225, AT2G41360, AT2G41380, AT2G41640, AT2G41705, AT2G41750, AT2G41800, AT2G41810, AT2G41905, AT2G41970, AT2G41990, AT2G42020, AT2G42040, AT2G42050, AT2G42080, AT2G42150, AT2G42290, AT2G42330, AT2G42350, AT2G42560, AT2G42650,
AT2G42660, AT2G42720, AT2G42760, AT2G42770, AT2G42990, AT2G43090, AT2G43110, AT2G43120, AT2G43140, AT2G43150, AT2G43235, AT2G43240, AT2G43260, AT2G43310, AT2G43340, AT2G43370, AT2G43480, AT2G43540, AT2G43550, AT2G43610, AT2G43800, AT2G43850, AT2G44060, AT2G44090, AT2G44130,
AT2G44195, AT2G44255, AT2G44390, AT2G44410, AT2G44600, AT2G44630, AT2G44660, AT2G44735, AT2G44798, AT2G44820, AT2G44870, AT2G44925, AT2G44940, AT2G45040, AT2G45135, AT2G45220, AT2G45300, AT2G45315, AT2G45460, AT2G45520, AT2G45590, AT2G45600, AT2G45610, AT2G45620, AT2G45630,
AT2G45685, AT2G45750, AT2G45920, AT2G45940, AT2G46050, AT2G46160, AT2G46250, AT2G46320, AT2G46490, AT2G46560, AT2G46662, AT2G46730, AT2G46900, AT2G46915, AT2G46930, AT2G46940, AT2G46995, AT2G47250, AT2G47280, AT2G47310, AT2G47360, AT2G47370, AT2G47410, AT2G47440, AT2G47480,
AT2G47500, AT2G47530, AT2G47550, AT2G47560, AT2G47670, AT2G47680, AT2G47690, AT2G47844, AT2G47870, AT2G47960, AT2G47970, AT2G48030, AT2G48080, AT2G48090, AT2G48100, AT2G48130, AT2G48160, AT3G01060, AT3G01085, AT3G01360, AT3G01435, AT3G01450, AT3G01472, AT3G01490, AT3G01516,
AT3G01630, AT3G01690, AT3G01705, AT3G01720, AT3G01730, AT3G01750, AT3G01760, AT3G01800, AT3G01820, AT3G01830, AT3G01850, AT3G01920, AT3G01930, AT3G01961, AT3G02100, AT3G02120, AT3G02220, AT3G02280, AT3G02420, AT3G02555, AT3G02640, AT3G02650, AT3G02740, AT3G02760, AT3G02790,
AT3G02910, AT3G03000, AT3G03130, AT3G03140, AT3G03160, AT3G03170, AT3G03230, AT3G03240, AT3G03270, AT3G03280, AT3G03290, AT3G03341, AT3G03440, AT3G03456, AT3G03550, AT3G03610, AT3G03680, AT3G03890, AT3G03920, AT3G03990, AT3G04040, AT3G04050, AT3G04140, AT3G04160, AT3G04350,
AT3G04490, AT3G04550, AT3G04590, AT3G04600, AT3G04640, AT3G04750, AT3G04890, AT3G04930, AT3G04970, AT3G05170, AT3G05545, AT3G05550, AT3G05570, AT3G05620, AT3G05746, AT3G05937, AT3G05990, AT3G06130, AT3G06150, AT3G06200, AT3G06210, AT3G06310, AT3G06390, AT3G06410, AT3G06470,
AT3G06570, AT3G06590, AT3G06750, AT3G06770, AT3G06780, AT3G06880, AT3G07120, AT3G07150, AT3G07215, AT3G07230, AT3G07250, AT3G07290, AT3G07310, AT3G07320, AT3G07340, AT3G07350, AT3G07440, AT3G07450, AT3G07510, AT3G07522, AT3G07540, AT3G07565, AT3G07700, AT3G07910, AT3G07940,
AT3G08030, AT3G08530, AT3G08630, AT3G08640, AT3G08680, AT3G08820, AT3G08870, AT3G08880, AT3G08960, AT3G09000, AT3G09010, AT3G09030, AT3G09060, AT3G09160, AT3G09180, AT3G09385, AT3G09430, AT3G09440, AT3G09470, AT3G09540, AT3G09570, AT3G09580, AT3G09590, AT3G09620, AT3G09630,
AT3G09670, AT3G09690, AT3G09735, AT3G09890, AT3G09930, AT3G10030, AT3G10040, AT3G10080, AT3G10116, AT3G10130, AT3G10350, AT3G10470, AT3G10530, AT3G10680, AT3G10720, AT3G10760, AT3G10820, AT3G10915, AT3G10986, AT3G11120, AT3G11130, AT3G11250, AT3G11420, AT3G11450, AT3G11470,
AT3G11560, AT3G11580, AT3G11591, AT3G11640, AT3G11690, AT3G11760, AT3G11810, AT3G11960, AT3G11964, AT3G12030, AT3G12130, AT3G12260, AT3G12350, AT3G12390, AT3G12710, AT3G12830, AT3G13030, AT3G13140, AT3G13175, AT3G13225, AT3G13510, AT3G13670, AT3G13700, AT3G13740, AT3G13760,
AT3G13780, AT3G13800, AT3G13820, AT3G13830, AT3G13840, AT3G13845, AT3G13882, AT3G13965, AT3G13980, AT3G13990, AT3G14060, AT3G14067, AT3G14075, AT3G14172, AT3G14205, AT3G14240, AT3G14320, AT3G14390, AT3G14431, AT3G14480, AT3G14740, AT3G15110, AT3G15200, AT3G15280, AT3G15357,
AT3G15410, AT3G15470, AT3G15530, AT3G15534, AT3G15640, AT3G15680, AT3G15700, AT3G15800, AT3G15920, AT3G15930, AT3G15980, AT3G16175, AT3G16280, AT3G16300, AT3G16330, AT3G16350, AT3G16510, AT3G16530, AT3G16710, AT3G16840, AT3G17090, AT3G17100, AT3G17150, AT3G17460, AT3G17720,
AT3G17780, AT3G17830, AT3G17850, AT3G17890, AT3G17950, AT3G18050, AT3G18060, AT3G18145, AT3G18170, AT3G18190, AT3G18230, AT3G18235, AT3G18310, AT3G18360, AT3G18560, AT3G18777, AT3G18800, AT3G18930, AT3G18950, AT3G19010, AT3G19030, AT3G19100, AT3G19120, AT3G19200, AT3G19310,
AT3G19320, AT3G19360, AT3G19400, AT3G19440, AT3G19480, AT3G19500, AT3G19508, AT3G19520, AT3G19560, AT3G19620, AT3G19690, AT3G19800, AT3G19880, AT3G19895, AT3G20015, AT3G20160, AT3G20170, AT3G20300, AT3G20395, AT3G20460, AT3G20490, AT3G20557, AT3G20640, AT3G20730, AT3G20975,
AT3G20978, AT3G20990, AT3G21010, AT3G21020, AT3G21030, AT3G21040, AT3G21050, AT3G21100, AT3G21215, AT3G21290, AT3G21300, AT3G21352, AT3G21380, AT3G21660, AT3G21690, AT3G21710, AT3G21755, AT3G21805, AT3G22040, AT3G22072, AT3G22100, AT3G22440, AT3G22800, AT3G22870, AT3G22968,
AT3G22970, AT3G23170, AT3G23245, AT3G23300, AT3G23450, AT3G23460, AT3G23600, AT3G23740, AT3G23940, AT3G24040, AT3G24070, AT3G24190, AT3G24200, AT3G24216, AT3G24250, AT3G24480, AT3G24542, AT3G24570, AT3G24600, AT3G24710, AT3G24750, AT3G24760, AT3G25030, AT3G25060, AT3G25240,
AT3G25430, AT3G25577, AT3G25590, AT3G25600, AT3G25660, AT3G25700, AT3G25790, AT3G25805, AT3G25840, AT3G25870, AT3G26115, AT3G26130, AT3G26147, AT3G26510, AT3G26580, AT3G26590, AT3G26610, AT3G26700, AT3G26720, AT3G26750, AT3G26770, AT3G26775, AT3G26805, AT3G26920, AT3G26950,
AT3G26990, AT3G27130, AT3G27250, AT3G27330, AT3G27340, AT3G27416, AT3G27420, AT3G27473, AT3G27770, AT3G27880, AT3G27884, AT3G27950, AT3G28200, AT3G28270, AT3G28330, AT3G28420, AT3G28720, AT3G28780, AT3G28810, AT3G28950, AT3G29120, AT3G29156, AT3G29260, AT3G29300, AT3G29310,
AT3G29330, AT3G29776, AT3G29830, AT3G30122, AT3G30380, AT3G30715, AT3G30743, AT3G30750, AT3G31023, AT3G31068, AT3G31955, AT3G32896, AT3G33058, AT3G33103, AT3G33169, AT3G33530, AT3G33575, AT3G36659, AT3G40640, AT3G41761, AT3G42180, AT3G42660, AT3G42721, AT3G42820, AT3G42837,
AT3G42860, AT3G42930, AT3G42935, AT3G42950, AT3G43110, AT3G43270, AT3G43315, AT3G43430, AT3G43520, AT3G43540, AT3G43660, AT3G43690, AT3G43715, AT3G44140, AT3G44150, AT3G44190, AT3G44240, AT3G44326, AT3G44400, AT3G44610, AT3G44704, AT3G44705, AT3G44710, AT3G44830, AT3G44950,
AT3G45020, AT3G45040, AT3G45210, AT3G45230, AT3G45310, AT3G45443, AT3G45490, AT3G45530, AT3G45540, AT3G45680, AT3G45740, AT3G45770, AT3G45810, AT3G46070, AT3G46080, AT3G46240, AT3G46280, AT3G46340, AT3G46370, AT3G46482, AT3G46570, AT3G46800, AT3G46990, AT3G47070, AT3G47510,
AT3G47540, AT3G47550, AT3G47610, AT3G47670, AT3G47680, AT3G47830, AT3G47840, AT3G47890, AT3G47965, AT3G48180, AT3G48205, AT3G48235, AT3G48240, AT3G48490, AT3G48510, AT3G48650, AT3G48745, AT3G48800, AT3G48950, AT3G48960, AT3G48980, AT3G49080, AT3G49140, AT3G49162, AT3G49190,
AT3G49200, AT3G49220, AT3G49350, AT3G49370, AT3G49490, AT3G49640, AT3G49668, AT3G49820, AT3G49890, AT3G49900, AT3G49990, AT3G50140, AT3G50340, AT3G50390, AT3G50590, AT3G50790, AT3G50800, AT3G50840, AT3G50880, AT3G50940, AT3G51057, AT3G51110, AT3G51120, AT3G51190, AT3G51210,
AT3G51290, AT3G51330, AT3G51450, AT3G51560, AT3G51660, AT3G51670, AT3G51690, AT3G51700, AT3G51870, AT3G51890, AT3G51990, AT3G52105, AT3G52260, AT3G52270, AT3G52390, AT3G52440, AT3G52470, AT3G52500, AT3G52605, AT3G52610, AT3G52710, AT3G52730, AT3G52760, AT3G52860, AT3G52870,
AT3G52960, AT3G53040, AT3G53075, AT3G53380, AT3G53430, AT3G53560, AT3G53600, AT3G53630, AT3G53730, AT3G53820, AT3G53830, AT3G53840, AT3G53890, AT3G53910, AT3G53930, AT3G53950, AT3G53960, AT3G54130, AT3G54200, AT3G54270, AT3G54290, AT3G54390, AT3G54460, AT3G54470, AT3G54510,
AT3G54630, AT3G54940, AT3G55020, AT3G55060, AT3G55160, AT3G55350, AT3G55390, AT3G55420, AT3G55430, AT3G55485, AT3G55580, AT3G55600, AT3G55690, AT3G55700, AT3G55720, AT3G55840, AT3G56030, AT3G56080, AT3G56140, AT3G56200, AT3G56220, AT3G56470, AT3G56810, AT3G56830, AT3G56880,
AT3G56920, AT3G57020, AT3G57100, AT3G57120, AT3G57210, AT3G57220, AT3G57280, AT3G57400, AT3G57490, AT3G57500, AT3G57620, AT3G57630, AT3G57740, AT3G57785, AT3G57800, AT3G57830, AT3G57890, AT3G57980, AT3G57990, AT3G58020, AT3G58140, AT3G58193, AT3G58250, AT3G58450, AT3G58470,
AT3G58610, AT3G58630, AT3G58660, AT3G58720, AT3G58760, AT3G58795, AT3G58830, AT3G59052, AT3G59068, AT3G59300, AT3G59370, AT3G59440, AT3G59630, AT3G59710, AT3G59880, AT3G59890, AT3G59910, AT3G59940, AT3G59950, AT3G59980, AT3G60110, AT3G60200, AT3G60260, AT3G60270, AT3G60320,
AT3G60328, AT3G60340, AT3G60410, AT3G60420, AT3G60440, AT3G60480, AT3G60520, AT3G60690, AT3G60730, AT3G60780, AT3G60897, AT3G60910, AT3G60960, AT3G60965, AT3G60966, AT3G60980, AT3G61020, AT3G61100, AT3G61160, AT3G61180, AT3G61185, AT3G61260, AT3G61340, AT3G61490, AT3G61550,
AT3G61678, AT3G61680, AT3G61790, AT3G61810, AT3G61820, AT3G61870, AT3G61920, AT3G61950, AT3G62000, AT3G62140, AT3G62160, AT3G62200, AT3G62360, AT3G62570, AT3G62620, AT3G62710, AT3G62780, AT3G62950, AT3G63050, AT3G63070, AT3G63210, AT3G63380, AT3G63390, AT4G00030, AT4G00305,
AT4G00390, AT4G00413, AT4G00590, AT4G00670, AT4G00752, AT4G00840, AT4G00880, AT4G00890, AT4G00905, AT4G01000, AT4G01023, AT4G01040, AT4G01110, AT4G01130, AT4G01328, AT4G01400, AT4G01410, AT4G01575, AT4G01590, AT4G01650, AT4G01730, AT4G02100, AT4G02120, AT4G02160, AT4G02300,
AT4G02340, AT4G02360, AT4G02370, AT4G02425, AT4G02720, AT4G02820, AT4G02860, AT4G02880, AT4G02940, AT4G03010, AT4G03100, AT4G03150, AT4G03450, AT4G03460, AT4G03565, AT4G03630, AT4G03965, AT4G04105, AT4G04340, AT4G04925, AT4G05060, AT4G05070, AT4G05090, AT4G05150, AT4G05556,
AT4G06500, AT4G06550, AT4G06648, AT4G06650, AT4G07520, AT4G07825, AT4G07931, AT4G07940, AT4G07950, AT4G08091, AT4G08330, AT4G08410, AT4G08580, AT4G08657, AT4G08720, AT4G08730, AT4G08740, AT4G08850, AT4G08867, AT4G08868, AT4G08960, AT4G09160, AT4G09170, AT4G09580, AT4G09630,
AT4G09760, AT4G09810, AT4G10030, AT4G10150, AT4G10170, AT4G10520, AT4G10730, AT4G10750, AT4G10940, AT4G10950, AT4G11040, AT4G11120, AT4G11211, AT4G11300, AT4G11450, AT4G11580, AT4G11745, AT4G11790, AT4G11870, AT4G12050, AT4G12060, AT4G12135, AT4G12270, AT4G12360, AT4G12450,
AT4G12950, AT4G13000, AT4G13010, AT4G13040, AT4G13100, AT4G13120, AT4G13270, AT4G13320, AT4G13370, AT4G13590, AT4G13630, AT4G13710, AT4G13720, AT4G14190, AT4G14225, AT4G14226, AT4G14230, AT4G14240, AT4G14270, AT4G14301, AT4G14390, AT4G14470, AT4G14620, AT4G14622, AT4G14720,
AT4G14730, AT4G14740, AT4G14746, AT4G14820, AT4G14900, AT4G14970, AT4G14980, AT4G15030, AT4G15080, AT4G15240, AT4G15620, AT4G15730, AT4G15755, AT4G15810, AT4G15820, AT4G15885, AT4G15890, AT4G15953, AT4G16024, AT4G16070, AT4G16140, AT4G16150, AT4G16162, AT4G16190, AT4G16240,
AT4G16260, AT4G16267, AT4G16380, AT4G16410, AT4G16500, AT4G16530, AT4G16563, AT4G16630, AT4G16750, AT4G16790, AT4G16900, AT4G16980, AT4G17070, AT4G17310, AT4G17420, AT4G17440, AT4G17483, AT4G17540, AT4G17560, AT4G17680, AT4G17780, AT4G17790, AT4G17800, AT4G17840, AT4G17915
